Organism: Candida parapsilosis CDC317
Source: Gene Ontology annotations
Aspect: molecular function
Evidence codes: IEA electronic annotation

Genes annotated directly (1):
- CPAR2_600210 (uncharacterized protein): enables, IEA

GO term: proton-transporting ATP synthase activity, rotational mechanism
Enables the synthesis of ATP from ADP and phosphate by the transfer of protons from one side of a membrane to the other by a rotational mechanism driven by a gradient according to the reaction: ADP + phosphate + 5 H+(out) => ATP + H2O + 4 H+(in).
Identifier: GO:0046933
Synonyms: hydrogen ion transporting ATP synthase activity, rotational mechanism
Parent terms: is a proton channel activity; is a ligase activity
